# Tissue expression cluster 31: Liver - Metabolism & Coagulation

Organism: Homo sapiens
Source: Human Protein Atlas

Genes (182):
GCFC2, SLC13A5, PROC, ELFN1, AASS, SUMO4, EFNA1, CISH, FUOM, MPST, TRMT11, CHRD, F10, FTCD, SLC25A10, CYP2D6, ANGPTL8, GCGR, PCTP, TSC22D2, ECHDC2, SERPINA3, ZCCHC9, PROZ, SHROOM1,
CHST13, GOLT1A, MFSD2A, AGXT, OAF, GCHFR, HPS5, KRTAP5-6, CDK3, SLC25A47, ORM1, MST1, IGFALS, HPN, TUBE1, STIMATE-MUSTN1, GLDC, PEX14, N4BP2L1, OSGIN1, PRPSAP1, ARMC6, PEMT, ZGPAT, VKORC1,
APOM, ABCC6, PROSER2, ISOC2, H6PD, APOA5, CAPN12, CFB, TIPE1, HHEX, SAA2-SAA4, PRAMEF33, TMEM86B, RNASE4, TMPRSS6, FAM20A, FBXO17, SLC25A42, MLXIPL, CCDC152, MTCH2, PXMP2, ALKBH2, C4A, SERPING1,
ZNHIT1, SLC37A4, PCSK9, C8G, ASGR1, MASP2, HBE1, MVK, SIGMAR1, HGFAC, CYP4F11, CIDEB, OXER1, GLYCTK, F12, STARD10, SDS, AC132217.2, SPDYC, DHRS3, ORAI3, MASP1, SLC2A4RG, ASPG, CXCL2,
DCXR, KDM8, LRRC3, C2, ATF5, COL18A1, FST, HSD3B7, GCH1, H2AC6, TSKU, APOL1, SLC27A5, GRINA, CYP2A13, C1R, PRSS53, HSD17B7, GPT, LY6E, HAMP, ACBD4, TRIB3, TNFSF14, SLC17A9,
DDT, TST, LIME1, SHFL, PYGL, FGL1, WDR59, CSAD, CRP, NPW, ADAMTS13, EPO, MPLKIP, B4GALT1, SLC16A13, IL27, NUDT5, NSUN6, SERPINF2, PHYHD1, SAA2, THPO, RAB43, LRG1, LBP,
APOC4-APOC2, ENSG00000273047, MGMT, PHAF1, ASL, DCPS, GCKR, BCL3, IL17RC, SEBOX, FGF21, VWCE, CLDN14, HYAL1, SLC66A2, LCAT, C1RL, RPRD1B, SAA1, PTMS, FAHD2A, SHMT2, ZNG1E, GSTM1, ANGPTL6,
SLC43A3, CHRNA4, FANCC, GLTPD2, MT1B, HAL, GALK1
